D-xylulokinase activity
Saccharomyces cerevisiae S288C, Gene Ontology annotations

Catalysis of the reaction: D-xylulose + ATP = D-xylulose 5-phosphate + ADP + H+.

Identifier: GO:0004856
Parent terms: is a phosphotransferase activity, alcohol group as acceptor; is a carbohydrate kinase activity
Aspect: molecular function
Evidence codes: IBA biological aspect of ancestor; IEA electronic annotation; IMP mutant phenotype; RCA reviewed computational analysis

Genes annotated directly (1):
- XKS1 (xylulokinase): enables, IMP PMID:9595677; IEA; IBA; RCA (part of xylulose catabolic process; occurs in cytosol; has input D-xylulose; has input ATP(4-); has output hydron)
